# neurotransmitter transport

Organism: Xenopus tropicalis
Source: Gene Ontology annotations
Aspect: biological process
Evidence codes: IEA electronic annotation

The directed movement of a neurotransmitter into, out of or within a cell, or between cells, by means of some agent such as a transporter or pore. Neurotransmitters are any chemical substance that is capable of transmitting (or inhibiting the transmission of) a nerve impulse from a neuron to another cell.

Genes annotated directly: acts upstream of or within, IEA (14):
cplx1, XB5845204, cplx2, slc6a4, slc18a3, slc6a3, XB5944457, slc18a2, slc6a6, slc6a1, lman1l, cplx4, slc6a9, slc6a12

Further genes annotated to more specific terms (56):
cadps cadps2 doc2a doc2b lin7a lin7b lin7c LOC100491227 LOC100496796 LOC100497338 LOC101732756 lyl1 otof pdzd11 prrt2 rims1 rims2 rims3 rph3a rph3al slc17a6 slc17a7 slc17a8 slc18a1 slc18a1.3
slc18a1.4 slc18a1.5 slc18a1.7 slc18a1.8 slc6a2 snap23 snap25 snap29 snapin snca stx1b stx2 stxbp1 stxbp2 stxbp3 sv2a syn1 syn2 syn3 syt1 syt11 syt13 syt2 syt4 syt5
syt7 syt8 unc13a unc13b unc13c znf385b

Identifier: GO:0006836
Parent terms: is a transport
Child terms with annotated genes: neurotransmitter uptake (3); neurotransmitter secretion (49); neurotransmitter loading into synaptic vesicle (11)
